Organism: Homo sapiens
Source: miEAA, GO Annotations mature

microRNAs (1):
hsa-miR-34a-5p

microRNA set: response to axon injury (GO:0048678)
